Organism: Escherichia coli K-12
Source: Gene Ontology annotations
Aspect: biological process
Evidence codes: IBA biological aspect of ancestor; IEA electronic annotation; IMP mutant phenotype

Genes annotated directly (2):
- rpiA (ribose-5-phosphate isomerase A): acts upstream of or within, IMP PMID:11945603 | involved in, IBA
- rbsK (ribokinase): involved in, IEA

Further genes annotated to more specific terms (1):
rbsD

GO term: D-ribose metabolic process
The chemical reactions and pathways involving D-ribose (ribo-pentose). As beta-D-ribofuranose, D-ribose forms the glycose group of all ribonucleosides, ribonucleotides and ribonucleic acids, and also of ribose phosphates, various glycosides, some coenzymes and some forms of vitamin B12.
Identifier: GO:0006014
Synonyms: D-ribose metabolism
Parent terms: is a pentose metabolic process
Child terms with annotated genes: D-ribose catabolic process (2)
